# PMC10205980-Table 1.XLSX-Unique Down DEGs-ID

Organism: Homo sapiens
Source: Enrichr library Rummagene signatures
Set type: gene sets mined from supplementary tables of open-access papers
Resource: https://rummagene.com/

Labelled down (590):
PIK3C2A, PNLIPRP1, CGA, KCNH2, IMPA1, HPGD, GPA33, OGDH, GAB2, ELF3, BTN2A2, KRT7, MNDA, RASSF1, SQLE, CD38, KIF21B, GTF3C2, PSRC1, RGS11, POLA2, GRB14, ALOX5, EIF4G2, ILK,
PCSK6, GLB1L, GPT, IFI27L2, VPS11, DNAJC3, OR2H1, ABLIM1, PCM1, ETS1, CENPE, PIP5K1B, ABCA4, HS3ST1, FBXL14, KRT18, GYPB, C2, TRIM3, PRF1, INS, ORM1, MYO1E, TLE1, AKAP12,
AKR7A3, LDHB, MAPK14, TYR, MKRN1, HSPG2, BIN1, CAV2, GSTM3, DGKH, PNN, CTNNAL1, DAZ4, KCNS3, AQP8, TNKS, NELL2, FANCG, RBP1, COPS2, GPX2, ARNT2, RAG1, RAD1, LSM3,
ITGA9, CSRP3, DAP, PKD2, KRIT1, SCGB2A1, GSTM5, KEL, FBN2, LCK, GBF1, NUP133, ARHGAP1, AKAP6, KCNMB1, ARID4A, DAZ2, SERPINI1, HOXD9, ETFA, TNNT2, ABCA3, LMAN2, PYHIN1, RAPGEF5,
ING2, TGM4, RAP2A, BCL9, DAZ1, FKBP6, GAS2, SLC18A2, COX6A2, ATXN2, CPA4, MTA1, RAB32, PBX3, FKBP2, LY6H, PLEK, CR2, SSR2, GFI1, GLDC, TTLL4, SPINK1, LOX, OASL,
TACC1, PEX13, KIF5A, GNAQ, CDH18, CD3E, TAP2, RGS5, ENPP1, SP4, ELK3, MYF6, FBN1, CDH3, C7, IQGAP2, PKIA, RFC2, SCGB2A2, GYG1, CCL20, CSTPP1, CD2, PNLIP, KBTBD11,
TIMP4, PDE6H, TRPV6, SPA17, FTH1, SI, SF3B3, KRT5, LARS2, GAB4, CD6, API5, PEX14, RPS24, CCT4, GCKR, DAO, AADAC, CA1, DEK, NR1H4, LOXL2, PIP, MON1B, SCCPDH,
IFI27, ITIH3, POLR3G, CYP26A1, OAS1, VCL, GPR137B, ME1, RPS6KA5, HK1, RORC, PIGR, SPRY2, HEXA, DKK1, PTGER4, SNRPA1, PAFAH1B2, GLIPR1, GP2, HABP2, TDO2, IPO8, PEX5, FOXM1,
CXCL13, MKRN4P, AZIN1, ADRB2, ACTG2, HRK, GP9, KPNA4, DDX10, SLC7A1, MTMR11, CTSL, REG1B, RTN1, RPS23, AMHR2, NDST4, SUPT3H, OLFM1, MLF1, FHL2, NRAS, MYLK, UNC5C, NUP155,
JTB, CTNNA2, GCG, AMBP, ANXA11, FSCN1, STX6, LAMC2, PDGFRL, MBNL1, DNTT, CDX1, GCLM, STK10, SOD3, NLGN1, DPYS, DUSP11, NAT2, PAX8, HRG, ARHGAP29, USP8, GHR, OPCML,
REG1A, COL10A1, FMO3, COPB2, TNP1, FAU, ARSB, SAR1A, QPCT, EREG, GFRA2, CRABP2, STX1A, AIM2, DYNC1LI2, PDE6B, SIX1, AK2, GNL3L, INPP1, RLBP1, NPC2, FMOD, GUCY2C, SLAMF1,
PLCL1, PPIF, PTGER2, LMNB1, EIF2B2, CRABP1, EDNRA, ZNHIT1, PDGFRA, ASNS, PLCG2, ADAMDEC1, CPA2, CCL21, MRPL19, E2F4, ST8SIA4, DST, CKMT2, PURA, NPR1, WDR1, SIT1, EYA4, DAD1,
FXYD2, LMO1, PTPN4, HMGCS2, STIL, EEA1, AQP3, BCL2L11, DENND4C, UBE4B, NMB, RASGRF1, DNAJB9, FADS2, PARK7, CCNG2, NT5E, BTN2A3P, CD5L, ATXN2L, SP1, HDLBP, FCN1, FCN2, SLC5A12,
MYCBP2, ORM2, DDX6, TESK1, CBL, MPZL1, HLA-DMB, MEOX2, AMPD1, WNT10B, RPS25, AKR7A2, SCEL, SNX13, GYPE, MAPK10, KALRN, MTSS1, STT3A, CSK, NRGN, CAP1, CASP8, LDB1, MYL3,
NAT1, SPOCK2, MAL, ZYX, CLCN6, MYOM2, RAB30, ROR1, TSG101, CDH15, RRM2, RPL19, PTPN11, TMED10, ESPL1, SELP, APOBEC2, SFTPC, SDC1, PRKCE, BDKRB2, CD151, RGS10, MYB, TRPM3,
UGCG, HSPB3, ITIH4, EPB41L2, PHC2, DKK4, CTRC, ELAVL4, SLC26A3, DIO1, MITF, SMARCA2, GRIA4, CD84, TTK, DRC4, PTK7, CTSD, STX7, IL1RAP, POSTN, SMARCA5, HSDL2, ENPP4, POLR2B,
PDE6A, PTGFR, ENPEP, ARL4A, ABLIM3, GPR37L1, TLL1, PLK4, SLC33A1, LRRC15, PTPN22, NPY, JAK2, RPGRIP1, REL, ABCB4, TEK, FGF1, ANK1, GCH1, TAX1BP1, NCK2, MMP14, UMOD, CNNM2,
MET, YME1L1, FABP7, AP3B2, LOXL1, LTBP2, KIF1A, EXT1, DAZ3, ERBB3, APC, CRHBP, JRK, PPM1G, SULT1C2, CEP290, PKP4, GYPA, GZMA, RBM5, AFM, FRMPD1, KCNQ3, TUFT1, IFI27L1,
NPM3, PPP1R12A, CBX3, TPR, TRAF3IP3, ATXN7, RSU1, CD5, CPSF6, GZMK, SNX19, SYNPO, SLC25A24, SLC12A2, THBS1, GLRX, CLTB, LRP2, GATA4, BTN2A1, ST3GAL4, PSMA4, HEXB, PPP1R12B, PSMD7,
MYO5A, TRIM29, GRIN2A, ATP6V0A2, FPGT, PRM1, SPINK5, PTPRF, NR1I3, F13A1, EHHADH, RABIF, IDE, RGS4, SOCS2, TRPM1, FNDC3A, RPS6KA2, ELK4, USP20, FBXO28, FAM50B, LAMP3, MARCO, MTF2,
SEC24D, TMCC2, ATP2A1, C4BPA, SETX, PLXNC1, ADAR, CDK8, EPM2AIP1, EZH2, HFE, LITAF, GNL1, VIL1, ERCC3, NRCAM, PSMD6, ZFYVE9, CAPN7, CAST, CPS1, ABCD3, DZIP1, RNF40, CUL5,
PRDM2, GPR176, RPS15A, KLF9, SLC26A4, ACTR3, HSD17B4, PTPRCAP, DHCR24, RAMP3, FOXA1, PDE4D, SNRK, BMP5, SNW1, RBMS1, FGA, CD9, GNPAT, PDE4B, DFFA, MRPL33, DR1, P2RY2, ADAM12,
SNRPC, TMOD1, NDRG1, PLXND1, SLC67A1, IGSF6, F11, RHO, NSMAF, ANKRD7, SNAPC4, FBXO11, FGFBP1, HPD, TNNI2, AKR7L, ADAM22, CA3, ARIH1, GADD45A, PTPRG, MCF2L, DAZL, GCC2, LDB2,
SART1, GSTM1, ITGBL1, THUMPD1, FMO1, NEK2, AGPS, CYP17A1, DYNLL1, ETF1, GPX1, CTSV, TMPO, ALDOB, CHD4

Study: PMC10205980
